# body wall muscle cell

Organism: Caenorhabditis elegans
Source: Alliance of Genome Resources curated wild-type expression

type of 95 cells that make up muscles of the body wall.

Genes expressed here (12):
- jph-1 (Junctophilin-1): (Nematoda Life Stage, in situ reporter) PMID:33871019
- mak-1 (MAP kinase-activated protein kinase mak-1): (Nematoda Life Stage, immunohistochemistry) PMID:25851606
- fer-1 (C2 domain-containing protein;Sperm vesicle fusion protein fer-1): (Nematoda Life Stage, RT-PCR) PMID:19755517
- miro-1 (Mitochondrial Rho GTPase 1): (Nematoda Life Stage, in situ reporter) PMID:27064409
- lect-2 (Leukocyte cell-derived chemotaxin-2 homolog): (all stages Ce, in situ reporter) PMID:27451901
- prmt-1 (Protein arginine N-methyltransferase 1): (Nematoda Life Stage, in situ reporter) PMID:24140420
- ced-1 (Cell death abnormality protein 1): (adult Ce, in situ reporter) PMID:30451835
- set-18 (Histone-lysine N-methyltransferase set-18): (3-days post-L4 adult hermaphrodite Ce, in situ reporter) PMID:29514099; (4-7 days post-L4 adult hermaphrodite Ce, in situ reporter) PMID:29514099; 1 more
- frpr-4 (G-protein coupled receptors family 1 profile domain-containing protein): (larva Ce, in situ reporter) PMID:26571132; (adult Ce, in situ reporter) PMID:26571132
- lir-3 (Transcription factor lir-3): (L2 larva Ce, in situ reporter) PMID:22901814
- unc-120 (Serum response factor homolog): (larva Ce, in situ reporter) PMID:22901814; (adult Ce, in situ reporter) PMID:22901814
- ced-5 (Dedicator of cytokinesis protein 1): (adult Ce, in situ reporter) PMID:30451835

Further genes annotated to more specific terms (18):
cwn-1 efn-2 egl-18 egl-20 elt-6 fkh-2 fozi-1 hlh-1 hlh-8 let-381 lin-12 pal-1 pes-1 pha-1 pha-4 sem-2 ten-1 unc-130

Identifier: WBbt:0006804
Parent terms: is a striated muscle; is a body muscle cell
Child terms with annotated genes: body wall muscle cell from AB lineage (5); body wall muscle cell from C lineage (4); body wall muscle cell from D lineage (4); body wall muscle cell from M lineage (6); dorsal body wall muscle (11); ventral body wall muscle (17)
